Organism: Canis lupus familiaris
Source: Gene Ontology annotations
Aspect: molecular function
Evidence codes: IBA biological aspect of ancestor; IEA electronic annotation

Genes annotated directly (1):
- MMAB (metabolism of cobalamin associated B): enables, IBA; IEA

GO term: corrinoid adenosyltransferase activity
Catalysis of the reaction: 2 ATP + 2 corrinoid + reduced [electron-transfer flavoprotein] = 2 adenosylcorrinoid + 3 H+ + oxidized [electron-transfer flavoprotein] + 2 triphosphate. The corrinoid can be cob(II)yrinate a,c diamide, cob(II)inamide or cob(II)alamin.
Identifier: GO:0008817
Parent terms: is a transferase activity, transferring alkyl or aryl (other than methyl) groups
